# Localized Vitiligo

Organism: Homo sapiens
Source: Harmonizome dataset DisGeNET Gene-Disease Associations
Set type: disease
Association: gene-disease associations curated from genetic association studies
Measurement: genetic association by data aggregation from genome-wide association and other genetic association studies

Genes (9):
- HLA-DRB1 (major histocompatibility complex, class II, DR beta 1)
- TNF (tumor necrosis factor)
- RBM45 (RNA binding motif protein 45)
- MYG1 (MYG1 exonuclease)
- IL17A (interleukin 17A)
- IL22 (interleukin 22)
- IL2 (interleukin 2)
- HLA-DQA1 (major histocompatibility complex, class II, DQ alpha 1)
- CRP (C-reactive protein)

Link: https://www.disgenet.org/browser/0/1/0/C1304469
